cystic echinococcosis
Xenopus laevis, Alliance of Genome Resources disease annotations

An echinococcosis that is caused by the larvae of Echinococcus granulosus. Hepatic involvement can result in abdominal pain, a mass in the hepatic area, and biliary duct obstruction. Pulmonary involvement can produce chest pain, cough, and hemoptysis. Rupture of the cysts produce fever, urticaria, eosinophilia, and anaphylactic shock, as well as cyst dissemination. Brain, bone, heart can also be infected.

Identifier: DOID:1495
Synonyms: echinococcus granulosus; echinococcus granulosus infection; echinococcus granulosus infection of lung; echinococcus granulosus infection of thyroid; echinococcus granulosus infectious disease; echinococcus granulosus infectious disease of liver
Parent terms: is a bone disease; is a heart disease; is a echinococcosis; is a liver disease; is a lung disease; is a brain disease
Evidence codes: IEA electronic annotation

Associated genes (2):
- tlr2.L (toll like receptor 2 L homeolog): marker via orthology, IEA based on TLR2 (Hsa) | implicated via orthology, IEA based on TLR2 (Hsa)
- tlr2.S (toll like receptor 2 S homeolog): implicated via orthology, IEA based on TLR2 (Hsa) | marker via orthology, IEA based on TLR2 (Hsa)
